Organism: Homo sapiens
Source: Enrichr library Rummagene transcription factors
Set type: gene sets mined from supplementary tables of open-access papers
Resource: https://rummagene.com/

Genes (16):
ALDH3A1 AMH APOA5 B3GAT3 BAG3 CCDC126 CDON FCGR2A FLT4 FSTL1 GLCE IL15RA MIF PTHLH RGMB ST3GAL6

Set: PMC9375407-12864 2022 8811 MOESM2 ESM.xlsx-ST18-Supplementary Table 18 Open Targets For The Causal Candidate Proteins ST18
Study: PMC9375407
